Organism: Homo sapiens
Source: Harmonizome dataset GeneRIF Biological Term Annotations
Set type: biological term
Association: gene-biological term associations from literature-supported statements describing functions of genes
Measurement: association by literature curation

Genes (21):
AKT1, ARF1, BASP1, CDK5R1, CDK5R2, CHCHD3, HDAC1, HTT, KCNMA1, MARCKS, MSRA, NOS2, PAK2, RNF125, SLC6A4, TAMALIN, TICAM2, TLR4, TUSC2, VSNL1, WT1

Set: myristoylation
